# P00051 TCA cycle

Organism: Homo sapiens
Source: miEAA, miRWalk Pathways mature

microRNAs (16):
hsa-miR-25-3p, hsa-miR-183-5p, hsa-miR-34a-5p, hsa-miR-339-5p, hsa-miR-335-5p, hsa-miR-26b-5p, hsa-miR-1260b, hsa-miR-92a-3p, hsa-miR-361-5p, hsa-miR-615-3p, hsa-miR-30a-5p, hsa-miR-16-5p, hsa-miR-423-3p, hsa-miR-320a-3p, hsa-miR-7-5p, hsa-miR-877-3p
